FBXO45 (Homo sapiens): relations recorded in curated interaction databases

FBXO45 interacts with ABCA2 (BioGRID) [PMID 33961781]; ALPK2 (BioGRID) [PMID 33961781]; ARHGEF2 (BioGRID) [PMID 33961781]; ARSB (BioGRID) [PMID 33961781]; CALM1 (BioGRID) [PMID 35271311]; CALM2 (BioGRID) [PMID 35271311]; CALM3 (BioGRID) [PMID 35271311]; CASQ2 (BioGRID) [PMID 33961781]; CCT2 (BioGRID) [PMID 33961781]; CCT4 (BioGRID) [PMID 33961781]; CCT6A (BioGRID) [PMID 33961781]; CCT7 (BioGRID) [PMID 33961781]; CDH19 (BioGRID) [PMID 28514442, 33961781]; CDH2 (BioGRID) [PMID 25143387, 33961781]; CETN1 (BioGRID) [PMID 33961781]; CLEC11A (IntAct/BioGRID) [PMID 28514442, 33961781]; CRIPTO (BioGRID) [PMID 33961781]; CTNNA2 (BioGRID) [PMID 33961781]; CTNNB1 (BioGRID) [PMID 25143387]; CUL1 (BioGRID) [PMID 29103612]; CUL3 (BioGRID) [PMID 35563538]; EEA1 (BioGRID) [PMID 33961781]; EGLN3 (BioGRID) [PMID 26972000]; EPHB2 (IntAct/BioGRID) [PMID 33961781, 35384245]; ESR1 (BioGRID) [PMID 26487511].
FBXO45 interacts with FAF1 (BioGRID) [PMID 28443643]; FAT4 (BioGRID) [PMID 33961781]; FAXC (BioGRID) [PMID 33961781]; FBXW7 (IntAct/BioGRID) [PMID 25720964, 28514442, 31285543, 33961781]; FHIP1B (IntAct) [PMID 34882091]; GALC (IntAct/BioGRID) [PMID 27173435]; GDF10 (IntAct/BioGRID) [PMID 28514442]; GGNBP2 (BioGRID) [PMID 36127399]; GRN (BioGRID) [PMID 33961781]; HECTD1 (BioGRID) [PMID 33961781]; HEY1 (BioGRID) [PMID 26068074, 33961781]; HEY2 (BioGRID) [PMID 26068074]; HEYL (BioGRID) [PMID 26068074]; IFNLR1 (BioGRID) [PMID 36379255]; IGFBP4 (BioGRID) [PMID 33961781]; IL25 (BioGRID) [PMID 33961781]; INHBE (BioGRID) [PMID 33961781]; INSL6 (BioGRID) [PMID 33961781]; KIF1A (BioGRID) [PMID 33961781]; LGALS3BP (IntAct/BioGRID) [PMID 26496610, 28514442, 33961781]; MARCHF5 (BioGRID) [PMID 34964862]; METTL15 (BioGRID) [PMID 33961781]; MEX3C (BioGRID) [PMID 32460013]; MMP13 (BioGRID) [PMID 33961781]; MYCBP2 (IntAct/BioGRID) [PMID 19398581, 24992930, 25143387, 27173435, 29997255, 31285543 and 1 more].
FBXO45 interacts with MYO10 (BioGRID) [PMID 36861887]; NCKAP5 (BioGRID) [PMID 33961781]; NEURL4 (IntAct/BioGRID) [PMID 27173435]; NGRN (BioGRID) [PMID 33961781]; NMNAT2 (BioGRID) [PMID 29997255, 33961781]; NOS2 (BioGRID) [PMID 23438482]; PAWR (BioGRID) [PMID 24992930, 28625975]; PCDH10 (BioGRID) [PMID 33961781]; PIGN (BioGRID) [PMID 33961781]; PLK1 (IntAct/BioGRID) [PMID 32707033]; POGLUT1 (BioGRID) [PMID 33961781]; PRNP (BioGRID) [PMID 21301993]; PUM2 (BioGRID) [PMID 33961781]; RBPMS2 (BioGRID) [PMID 33961781]; RBX1 (BioGRID) [PMID 35802537]; RFC4 (IntAct/BioGRID) [PMID 27173435]; SHROOM3 (BioGRID) [PMID 33961781]; SKP1 (IntAct/BioGRID) [PMID 19398581, 24992930, 25143387, 27705803, 29997255, 33961781]; SPRYD3 (BioGRID) [PMID 33961781]; STAT2 (IntAct/BioGRID) [PMID 28514442, 33961781]; SVIL (BioGRID) [PMID 33961781]; TLR10 (BioGRID) [PMID 33961781]; TP73 (BioGRID) [PMID 19581926]; USP11 (IntAct/BioGRID) [PMID 19615732]; USP15 (BioGRID) [PMID 28276505].
FBXO45 interacts with USP49 (BioGRID) [PMID 35279684]; VCP (BioGRID) [PMID 35271311]; YWHAB (BioGRID) [PMID 35271311]; YWHAG (IntAct/BioGRID) [PMID 28514442, 33961781]; YWHAH (IntAct/BioGRID) [PMID 26496610, 28514442, 33961781]; ZNF780A (BioGRID) [PMID 33961781].
FBXO45 is in a complex with MYCBP2 (IntAct) [PMID 14681455, 15520277, 29997255, 34445249]; SKP1 (IntAct) [PMID 14681455, 15520277, 29997255, 34445249].